growth cone
Mus musculus, Gene Ontology annotations

The migrating motile tip of a growing neuron projection, where actin accumulates, and the actin cytoskeleton is the most dynamic.

Identifier: GO:0030426
Parent terms: is a site of polarized growth; part of distal axon
Child terms with annotated genes: growth cone membrane (9); dendritic growth cone (13); axonal growth cone (45); central region of growth cone (7); peripheral region of growth cone (3); growth cone lamellipodium (3); growth cone filopodium (4)
Aspect: cellular component
Evidence codes: IBA biological aspect of ancestor; IDA direct assay; IEA electronic annotation; IMP mutant phenotype; ISO sequence orthology; ISS sequence or structural similarity; NAS non-traceable author statement

Genes annotated directly (62):
- Abitram (actin binding transcription modulator): located in, IDA PMID:24782708; IEA
- Acap3 (ArfGAP with coiled-coil, ankyrin repeat and PH domains 3): located in, IDA (part of hippocampal neuron) PMID:27330119
- Ang (angiogenin, ribonuclease, RNase A family, 5): located in, IDA PMID:17468498
- Apc (APC, WNT signaling pathway regulator): located in, IDA (part of neuron; part of dorsal root ganglion) PMID:15207235; ISO
- Auts2 (autism susceptibility candidate 2): located in, IDA PMID:25533347; IEA
- Boc (BOC cell adhesion associated, oncogene regulated): located in, IDA (part of commissural neuron) PMID:17086203
- Cbarp (calcium channel, voltage-dependent, beta subunit associated regulatory protein): colocalizes with, IDA PMID:24751537 | located in, IEA
- Cd2ap (CD2-associated protein): is active in, IMP PMID:27076424
- Cdk5r1 (cyclin dependent kinase 5, regulatory subunit 1): is active in, IBA | located in, ISS; ISO
- Cdk5r2 (cyclin dependent kinase 5, regulatory subunit 2): is active in, IBA | located in, ISO
- Cnr1 (cannabinoid receptor 1): located in, IDA (part of cerebral cortex) PMID:20962221
- Copa (coatomer protein complex subunit alpha): located in, IDA (part of motor neuron) PMID:21300694; IDA (part of hippocampal neuron) PMID:21300694; IEA; ISO PMID:21300694
- Copg2 (coatomer protein complex, subunit gamma 2): located in, IDA (part of hippocampal neuron) PMID:21300694
- Crmp1 (collapsin response mediator protein 1): located in, IDA PMID:25358863; IEA
- Crtac1 (cartilage acidic protein 1): located in, IDA (part of olfactory lobe) PMID:21817055
- Cttn (cortactin): colocalizes with, ISS; IEA | located in, ISO
- Cxadr (coxsackie virus and adenovirus receptor): located in, IDA (part of hippocampal neuron) PMID:10814828
- Cxcr4 (C-X-C motif chemokine receptor 4): located in, IDA (part of motor neuron; part of future spinal cord) PMID:16129397
- Dbn1 (drebrin 1): located in, IDA PMID:24720729; IEA
- Dctn2 (dynactin 2): located in, IDA PMID:9144527
- Dnm2 (dynamin 2): colocalizes with, ISS | located in, ISO
- Dscam (DS cell adhesion molecule): located in, IDA PMID:19196994; IDA PMID:22685302; IEA
- Dtnbp1 (dystrobrevin binding protein 1): located in, IDA PMID:16980328
- Dynlt1b (dynein light chain Tctex-type 1B): located in, IDA (part of hippocampal neuron) PMID:17491591; IEA
- Fgf13 (fibroblast growth factor 13): located in, IDA PMID:22726441; IEA
- Fkbp15 (FK506 binding protein 15): is active in, IBA | located in, IDA (part of neuron; part of dorsal root ganglion) PMID:16756961
- Flna (filamin, alpha): located in, IDA PMID:25358863; IEA
- Frmd7 (FERM domain containing 7): located in, IDA PMID:19892780; IEA
- Fscn1 (fascin actin-bundling protein 1): is active in, IBA | located in, IDA PMID:24720729; IEA; ISO
- Fscn3 (fascin actin-bundling protein 3): is active in, IBA
- Grin1 (glutamate receptor, ionotropic, NMDA1 (zeta 1)): located in, NAS PMID:10480904
- Gsk3b (glycogen synthase kinase 3 beta): located in, IDA PMID:12805290
- Ighmbp2 (immunoglobulin mu DNA binding protein 2): located in, IDA PMID:19158098
- Inpp5j (inositol polyphosphate 5-phosphatase J): located in, IDA PMID:16280363; ISO; IEA
- Lrig2 (leucine-rich repeats and immunoglobulin-like domains 2): located in, IDA PMID:26651291
- Map3k12 (mitogen-activated protein kinase kinase kinase 12): located in, IDA (part of neuron) PMID:18031680
- Myh10 (myosin, heavy polypeptide 10, non-muscle): located in, IDA (part of neuron) PMID:15880105
- Myh14 (myosin, heavy polypeptide 14): located in, IDA (part of neuron) PMID:15880105
- Ncam1 (neural cell adhesion molecule 1): located in, IDA (part of CNS neuron (sensu Vertebrata)) PMID:21389209
- Neo1 (neogenin): located in, IDA PMID:26651291
- Nrsn1 (neurensin 1): located in, IDA PMID:16527258
- Pak1 (p21 (RAC1) activated kinase 1): located in, IDA PMID:11604394
- Pcdh9 (protocadherin 9): located in, IDA (part of neuron) PMID:22982106
- Pcdhgb1 (protocadherin gamma subfamily B, 1): located in, IDA (part of interneuron; part of spinal cord) PMID:15581637
- Ppp1r9a (protein phosphatase 1, regulatory subunit 9A): located in, ISO PMID:16525025
- Psen1 (presenilin 1): located in, IDA PMID:12805290; IEA; ISO
- Rac3 (Rac family small GTPase 3): located in, IEA; ISO PMID:16525025
- Rasgrf1 (RAS protein-specific guanine nucleotide-releasing factor 1): located in, IDA PMID:17135267
- Rtn4r (reticulon 4 receptor): located in, IDA (part of olfactory lobe) PMID:21817055
- Rufy3 (RUN and FYVE domain containing 3): located in, IDA PMID:24720729; ISS; IEA; ISO
- Shtn1 (shootin 1): located in, IDA PMID:23864681; IEA; ISO PMID:17030985
- Smn1 (survival motor neuron 1): located in, IDA (part of motor neuron) PMID:21300694; IDA (part of hippocampal neuron) PMID:21300694
- Snx18 (sorting nexin 18): located in, IDA (part of motor neuron) PMID:21339182
- Stmn2 (stathmin-like 2): is active in, IBA | located in, IDA (part of interneuron; part of spinal cord) PMID:15581637; IEA; ISO
- Syap1 (synapse associated protein 1): located in, IDA PMID:27344443; IEA
- Tenm2 (teneurin transmembrane protein 2): located in, ISS; IEA
- Tnk2 (tyrosine kinase, non-receptor, 2): located in, IDA (part of CNS neuron (sensu Vertebrata); part of hippocampus) PMID:16052498
- Tpm3 (tropomyosin 3, gamma): located in, IDA (part of neuron) PMID:15888546
- Tubb3 (tubulin, beta 3 class III): located in, IDA PMID:28483977; IEA
- Unc5c (unc-5 netrin receptor C): located in, IDA PMID:22685302; IDA PMID:28483977; IEA
- Wdr47 (WD repeat domain 47): located in, IDA (part of neuron) PMID:29078390
- Zpr1 (ZPR1 zinc finger): located in, IDA PMID:15767679; IEA

Genes annotated directly: located in, IEA; ISO (11):
App, Cfl1, Elavl4, Hap1, Lrrk2, Lrrtm1, Palld, Tshz3, Twf2, Usp9x, Zfp804a

Genes annotated directly: located in, ISS; IEA; ISO (10):
Adgrl1, Apbb1, Cdk5, Cib1, Dpysl3, Fmr1, Klc1, Setx, Shank2, Tor1a

Genes annotated directly: located in, ISO (51):
Adcy10, Arhgap4, Arhgef7, Arpc2, Arpc5, Chrna7, Clu, Cpeb1, Crp, Ctnnd1, Dclk1, Dcx, Dicer1, Dlg3, Dpysl2, Eno1, Exoc4, Git1, Gria2, Hnrnpr, Iqgap1, Itga3, Itga4, Katna1, Kif3c,
Lmtk2, Marcks, Myo1a, Ntrk2, Orai1, Orai2, Otx2, Pclo, Ppfia1, Ppp1r2, Ptprf, Ptprz1, Rapgef3, Rapgef4, Sdc3, Sirt1, Snap25, Snca, Sncb, Stim1, Stx3, Timp2, Tmod2, Tsc1, Tsc2,
Utrn

Genes annotated directly: located in, ISO; IEA (25):
Trpc5, Dvl1, Calm1, Calm2, Map1b, Ppp1r9b, Nrp1, Ptbp2, Reg1, Cbl, Eno2, Nefl, Pink1, Katnb1, Pafah1b1, Prex1, Abl1, Ssh1, Amfr, Ctsz, Csnk1e, Trpv4, Calm3, Slc2a13, Fez1

Genes annotated directly: located in, IEA (34):
Cables1, Tbc1d24, Ngfr, Stmn4, Ngef, Eps8, L1cam, Igf2bp1, Myo9a, Atcay, Kif21b, Sigmar1, Tiam2, Aatk, Gpm6a, Ndrg2, Exoc3, Ccdc120, Whrn, Basp1, C9orf72, Cyth2, Cpeb4, Gdpd5, Abi1,
Ptprs, Exoc8, Stmn3, Kif21a, Kif20b, Exoc6, Mapk8ip3, Gprin1, Sirt2

Genes annotated directly: located in, ISS; ISO (5):
- Als2 (alsin Rho guanine nucleotide exchange factor)
- Erc2 (ELKS/RAB6-interacting/CAST family member 2)
- Mapt (microtubule-associated protein tau)
- Ptk2b (PTK2 protein tyrosine kinase 2 beta)
- Thy1 (thymus cell antigen 1, theta)

Further genes annotated to more specific terms (44):
- Epha4 (Eph receptor A4)
- Lrp1 (low density lipoprotein receptor-related protein 1)
- Cobl (cordon-bleu WH2 repeat)
- Fkbp4 (FK506 binding protein 4)
- Ywhae (tyrosine 3-monooxygenase/tryptophan 5-monooxygenase activation protein, epsilon polypeptide)
- Src (src proto-oncogene, non-receptor tyrosine kinase)
- Ndel1 (nudE neurodevelopment protein 1 like 1)
- Pard3 (par-3 family cell polarity regulator)
- Arpc3 (actin related protein 2/3 complex, subunit 3)
- Map2 (microtubule-associated protein 2)
- Smo (smoothened, frizzled class receptor)
- Hsp90ab1 (heat shock protein 90 alpha (cytosolic), class B member 1)
- Lamp5 (lysosomal-associated membrane protein family, member 5)
- Scn11a (sodium channel, voltage-gated, type XI, alpha)
- Pard6a (par-6 family cell polarity regulator alpha)
- Kif5c (kinesin family member 5C)
- Ptch1 (patched 1)
- Gap43 (growth associated protein 43)
- Lrp2 (low density lipoprotein receptor-related protein 2)
- Zfyve27 (zinc finger, FYVE domain containing 27)
- Rtn4 (reticulon 4)
- Trpv2 (transient receptor potential cation channel, subfamily V, member 2)
- Hsp90aa1 (heat shock protein 90, alpha (cytosolic), class A member 1)
- Nectin1 (nectin cell adhesion molecule 1)
- Agrn (agrin)
- Exoc7 (exocyst complex component 7)
- Disc1 (disrupted in schizophrenia 1)
- Hdac5 (histone deacetylase 5)
- Kif5b (kinesin family member 5B)
- Taok2 (TAO kinase 2)
- Flrt3 (fibronectin leucine rich transmembrane protein 3)
- Cyfip1 (cytoplasmic FMR1 interacting protein 1)
- Trak1 (trafficking protein, kinesin binding 1)
- Cdkl5 (cyclin dependent kinase like 5)
- Kif5a (kinesin family member 5A)
- Clasp2 (CLIP associating protein 2)
- Olfm1 (olfactomedin 1)
- Limk1 (LIM domain kinase 1)
- Dcc (DCC netrin 1 receptor)
- Nrxn1 (neurexin I)
- Mapk8ip1 (mitogen-activated protein kinase 8 interacting protein 1)
- Trak2 (trafficking protein, kinesin binding 2)
- Tiam1 (T cell lymphoma invasion and metastasis 1)
- Nin (ninein)
